GO term: RNA metabolic process
Species: Candida albicans SC5314
Database: Gene Ontology annotations
Description: The cellular chemical reactions and pathways involving RNA, ribonucleic acid, one of the two main type of nucleic acid, consisting of a long, unbranched macromolecule formed from ribonucleotides joined in 3',5'-phosphodiester linkage.
Identifier: GO:0016070
Synonyms: RNA metabolism
Parent terms: is a nucleic acid metabolic process
Child terms with annotated genes: mitochondrial RNA metabolic process (19); tRNA metabolic process (127); RNA catabolic process (75); RNA modification (74); mRNA metabolic process (162); rRNA metabolic process (157); snRNA metabolic process (16); sno(s)RNA metabolic process (12); RNA biosynthetic process (466); antisense RNA metabolic process (1); RNA decapping (8)
Aspect: biological process
Further genes annotated only to more specific terms: 560
Evidence codes: IEA electronic annotation

Genes annotated directly (2):
- CAALFM_C307690CA (uncharacterized protein): acts upstream of or within, IEA
- RNH35 (ribonuclease H2 catalytic subunit): acts upstream of or within, IEA
